# MAFG-AS1

Organism: Homo sapiens
Source: miEAA, NPInter mature

microRNAs (11):
- hsa-miR-130a-3p
- hsa-miR-130b-3p
- hsa-miR-140-3p
- hsa-miR-217-5p
- hsa-miR-27b-3p
- hsa-miR-301a-3p
- hsa-miR-301b-3p
- hsa-miR-3666
- hsa-miR-4295
- hsa-miR-454-3p
- hsa-miR-532-3p
